pericardium development
Gallus gallus, Gene Ontology annotations

The process whose specific outcome is the progression of the pericardium over time, from its formation to the mature structure. The pericardium is a double-walled sac that contains the heart and the roots of the aorta, vena cava and the pulmonary artery.

Identifier: GO:0060039
Parent terms: is a epithelium development; part of heart development
Child terms with annotated genes: pericardium morphogenesis (6); visceral serous pericardium development (1)
Aspect: biological process
Evidence codes: IEA electronic annotation; ISS sequence or structural similarity

Genes annotated directly (1):
- TBX5 (T-box 5): involved in, IEA; ISS

Further genes annotated to more specific terms (7):
BMP5, BMP7, DLL4, FLRT3, NOTCH1, TBX20, WT1
